Organism: Mus musculus
Source: Alliance of Genome Resources disease annotations
Evidence codes: IEA electronic annotation

Associated genes (17):
- Alx4 (aristaless-like homeobox 4): implicated via orthology, IEA based on ALX4 (Hsa)
- Apc (APC, WNT signaling pathway regulator): implicated via orthology, IEA based on APC (Hsa)
- Cdkn2a (cyclin dependent kinase inhibitor 2A): implicated via orthology, IEA based on Cdkn2a (Rno)
- Cdkn2b (cyclin dependent kinase inhibitor 2B): implicated via orthology, IEA based on Cdkn2b (Rno)
- Efemp1 (epidermal growth factor-containing fibulin-like extracellular matrix protein 1): marker via orthology, IEA based on EFEMP1 (Hsa)
- Ephx1 (epoxide hydrolase 1, microsomal): implicated via orthology, IEA based on EPHX1 (Hsa)
- Esr1 (estrogen receptor 1 (alpha)): implicated via orthology, IEA based on ESR1 (Hsa)
- Esr2 (estrogen receptor 2 (beta)): marker via orthology, IEA based on ESR2 (Hsa)
- Fosl1 (fos-like antigen 1): marker via orthology, IEA based on FOSL1 (Hsa)
- Mafa (MAF bZIP transcription factor A): implicated via orthology, IEA based on MAFA (Hsa)
- Msln (mesothelin): marker via orthology, IEA based on Msln (Rno) | implicated via orthology, IEA based on MSLN (Hsa)
- Ncam1 (neural cell adhesion molecule 1): marker via orthology, IEA based on NCAM1 (Hsa)
- Septin9 (septin 9): implicated via orthology, IEA based on SEPTIN9 (Hsa)
- Tnc (tenascin C): marker via orthology, IEA based on TNC (Hsa)
- Trp73 (transformation related protein 73): implicated via orthology, IEA based on TP73 (Hsa)
- Wnt2 (WNT family member 2): marker via orthology, IEA based on WNT2 (Hsa)
- Wnt4 (WNT family member 4): marker via orthology, IEA based on WNT4 (Hsa)

Further genes annotated to more specific terms (123):
A2m, Acvr1b, Ada, Adm, Aip, Anapc2, Apc2, Atp7b, Avpr1b, Axin2, Bap1, Bcl10, Birc7, Bmp4, Bmpr1a, Braf, Btc, Carm1, Ccnd1, Ccnd2, Cdh23, Cdkn1a, Cdkn1b, Cebpd, Chka,
Chrna7, Csnk1a1, Csnk1d, Csnk1e, Cux1, Cxcl12, Cyp11b1, Cyp11b2, Cyp24a1, Cyp2e1, Daxx, Egfr, Emx2, Ezh2, F5, Fmr1, Fos, Fxr1, Fxr2, Gnas, Gpr101, Gpx2, Gpx3, Grk2, Gstm1,
Gstm2, Gstm3, Gstm6, Gstp1, Gstp2, Gstp3, Hnf1a, Hp, Hpgd, Htra1, Ihh, Il7r, Ins1, Ins2, Jun, Kdm6a, Kit, Kras, Mapk8, Mcam, Men1, Mir155, Mir192, Mir193a, Mir193b,
Mir200b, Mir224, Mlh1, Msh3, Mutyh, Myc, Nat1, Nat2, Nat3, Ncoa2, Nf2, Npy5r, Nthl1, Plag1, Plcg1, Prkaca, Prl, Prlr, Ptch1, Ptgis, Ptgs2, Ptpn11, Rac1, Raf1, Rbp4,
Rnf43, Rps15, Sdha, Selenoh, Selenop, Selenos, Sephs2, Setd2, Slc2a2, Slc7a5, Smad4, Smo, Tet2, Tgfa, Tgfb1, Tnfrsf1a, Traf7, Ttr, Txnrd3, Usp8, Wnt7b, Wt1, Xrcc1

Disease: adenoma
A cell type benign neoplasm that is composed_of epithelial tissue in which tumor cells form glands or glandlike structures.
Identifier: DOID:657
Synonyms: acinar cell adenoma; acinic cell adenoma; adenomas; basal cell adenoma; Basal Cell Adenomas; Monomorphic Adenoma
Parent terms: is a cell type benign neoplasm; is a Glandular and Epithelial Neoplasms
Child terms with annotated genes: colorectal adenoma (29); hepatocellular adenoma (7); villous adenoma (1); colon adenoma (7); cystadenoma (1); renal adenoma (1); pituitary adenoma (19); gastrointestinal adenoma (2); pleomorphic adenoma (1); bile duct adenoma (1); lung adenoma (1); oxyphilic adenoma (1); adrenal adenoma (3); adenomatoid tumor (1); Islet Cell Adenoma (11); Adenomatous Polyps (14); Mesothelioma (34); Fibroadenoma (2); Pancreatic Adenoma (12)
